Gene list: PMC9270251-mmc2.xlsx-9 PANTHER Down-Mapped IDs
Species: Homo sapiens
Database: Enrichr library Rummagene signatures
Study: PMC9270251
Set type: gene sets mined from supplementary tables of open-access papers
Resource: https://rummagene.com/

Labelled down (197):
ECT2, MPND, PUS3, DHX30, ATP2A2, POM121, BCAP31, PPAN, PLEC, SOAT1, NT5DC2, SLC25A10, PEMT, COL18A1, TNFRSF10B, DBN1, STAT1, FGFRL1, ICMT, PSMD12, PPP2R1B, PPIL1, NUDT9, NTMT1, MGST1,
CCNB1, AARS2, SLC19A1, ASB6, KPNA6, MED31, MED21, SLC30A3, TPST2, SHKBP1, TRMT2A, SLC39A10, TIMM23B, NUP37, GLIPR2, PLEKHA8P1, DPYSL3, TUBB4A, SLC9A1, GTF3C1, DAG1, ZDHHC16, ADIPOR2, S100A13, GJA1,
B4GAT1, EFNA1, HYAL3, GALNS, PTDSS1, TIMM23, ZC3H12A, SEH1L, TNFRSF10C, PIR, NFATC1, TWNK, MRM3, HUS1, BLVRA, GTF2I, TPM3, PIF1, TNFRSF10A, SLC25A4, DNMT3B, ABCF1, DUS3L, CANT1, POR,
TRMU, CAPN15, BPGM, TNFRSF10D, CDC20, GLYCTK, CIC, CD320, PTRH1, UBA1, CUL4A, ENO1, CDK5, PELI3, PGRMC1, PDE4A, PDK3, LRP8, CLPB, MRPL19, LFNG, TRAF4, SLC25A32, MRPS27, GOT2,
POM121C, PIGW, BCR, ABCF2-H2BK1, NDUFA9, C1GALT1C1, RPUSD1, TUFM, MYPOP, SCAMP3, SYNGR2, AP1S3, BZW1, ABCF2, COMMD5, NUCB1, POLR3G, PPAN-P2RY11, LLGL2, CD2BP2, UTP15, MPV17L2, MAPKAPK3, ELOVL4, DYNLL2,
NEU3, DHDDS, ACP2, MRPL2, TDG, POM121B, CMTM6, EIF4G1, CAVIN1, ECHS1, CNIH2, BAIAP2, CRK, ATP6V0D1, TCP1, CLUH, COX14, GINS1, CCND1, SDC4, DPP9, PLEKHA8, CCNE1, ATP6V0E1, PUS1,
SLC5A6, VWA1, ZMPSTE24, ERCC2, TPST1, EBPL, WASHC5, METTL16, LAMP1, NARF, TIMM17A, ACAD8, IL17RA, L3MBTL2, PSMD7, ZNHIT1, SPOUT1, TUBB6, SFRP1, DNAJC30, KDELR2, EFHD2, METTL13, GDF11, HLA-DMB,
H2AC12, FUCA1, LARS2, MAP1S, SHPK, EHD4, NSUN2, GLA, DHX33, ST8SIA4, SLC25A1, IDH1, NDUFA11, NDUFB7, FZD5, ADORA2B, EIF2B1, PLOD1, ABHD17A, PGP, PUSL1, CHPF
